# flagellated sperm motility

Organism: Mus musculus
Source: miEAA, miRPathDB GO Biological process mature

microRNAs (2):
mmu-miR-186-5p, mmu-miR-142a-5p
